# Breast_Parker09_498genes_IntrinsicGenes_Perreard2006

Organism: Homo sapiens
Source: GeneSigDB
Tissue: Breast
Study organism: Human
Platform: multiple platforms
Source paper: PMID 19204204, SupplementaryTable31

Supplementary Table 3- Intrinsic List Perreard2006

Genes (454):
BMP4, TAP1, CHGB, BEX3, CBS, AQP3, APPL2, ARHGAP35, ST6GALNAC2, ESR1, CCL18, MLF1, PRDX4, PSMB10, CKMT1B, ALCAM, TNC, GSTM4, IRS1, CA2, PAPSS2, NPY1R, STK38, CDC123, SCNN1A,
FOXC1, SRP72, TFAP2C, SMARCE1, ANXA9, SHC2, MB, LAPTM4B, SLC4A3, PPM1H, EFNB2, CIT, MMP15, FMOD, ZNF236, LGALS9, GLDC, SNX1, CDK7, KRT6A, OS9, TCF12, XRN2, TMEM45B, RAB2A,
ODF2, ECHDC2, ANP32E, KDELR3, ANXA7, ACTC1, STX5, BLVRA, HCFC1R1, EBNA1BP2, PLXNB1, FECH, XBP1, BMI1, CP, FLT1, FKBP11, AMFR, ITGB1BP1, ARPC5, CCK, SPART, TUT4, S100A11, ABCF2,
HOXB5, SLC44A2, SLC9A7, DDB1, TMEM268, RGS5, GULP1, TFF1, STARD3, ACAD11, ITGA2, FMO5, S100A1, CEACAM5, JADE2, DIP2B, PRAME, ERBB2, MST1, FZD6, C4B, CDH1, EIF4G3, SLC49A3, ATOSA,
ADSL, TMEM65, H2BC21, WIPF2, STAT6, STT3A, GABRE, PON3, NFKBIZ, CTPS1, MAPK3, GTF2H2, TRAM1, POLR3E, PCSK1, ATP6V0B, SPTAN1, GPI, B3GNT5, RAB14, COMMD4, S100P, GGH, PBX1, NQO1,
CIB2, MIB2, PRSS23, NAIP, GRB7, MLLT11, CALU, LMO7, TFAP2B, CDC42BPA, FLOT2, TMSB10, LRBA, UTP20, AKR7A2, ZFX, RPL27A, SLC20A2, EPB41, TRPS1, GLUD1, DSC2, SNRPN, C1orf198, CDK6,
SQLE, SDC2, GSTM2, BTN3A3, FLNB, PLK2, FXYD3, MFGE8, NLRP2, PEA15, ELF3, AP3M2, ABLIM1, FABP7, MCM3, BST2, ASAH1, CDC42EP4, KRT17, TUSC3, F2R, PTPRK, SDHA, GARS1, HSF2,
ABCD3, SGCE, PIP5K1A, CX3CL1, CTSH, ECHDC1, MGST1, ENTPD6, IGLL1, EXT2, TLE3, POSTN, PLAAT4, GPX4, TP53BP2, STK24, ADRM1, CXCL1, WFDC2, RALGPS1, COL6A3, RPS23, H19, REEP5, CA11,
S100A10, SOX9, GSTT1, KLHL42, PDK3, PTMS, CYFIP2, MX1, GRIA1, RB1CC1, ACADVL, RERG, RABEP1, CRABP2, GYG1, PIK3R1, PLSCR1, RPL10, GSTM3, SLC11A2, SLC20A1, MAP2K4, CRAT, LIPH, RFC3,
MPHOSPH6, CAPN12, HSPBP1, BTG3, ETFA, STX7, TTYH3, GNAS, NUDT15, SIAH2, SERINC1, SPG7, ARSA, TRIM29, AS3MT, UBE2D3, NRBF2, KRT7, NPAS2, AFDN, ACAA2, YBX3, RGL2, ITM2C, CBR1,
GSE1, H1-2, H1-0, MAFG, FAM222B, HSD17B4, QDPR, BMERB1, SNED1, CITED2, JMJD4, CAMK2N1, THAP11, NEK4, TFPI2, CHI3L2, GALNT3, GATA3, PPP6C, FAM110A, PRKACB, RSF1, TOB1, GALNT10, SLC7A6OS,
KCNK1, BEX2, CNN3, ACSL1, MUC1, NME4, ZDHHC5, TAGLN2, CCNE1, ALDH3A2, COLEC12, PNKD, ASF1A, CLP1, TFF3, COX6C, PTPRT, ATP6V1B1, KIF13B, SORBS2, SLC5A6, SYNGR1, SLC40A1, NREP, MGST2,
CDK2AP1, PREP, AP2S1, PLOD1, LXN, PIEZO1, RAB9A, TBPL1, CYBRD1, F11R, UGT2B15, MYH9, KRT13, OMD, ID4, SLC39A6, RAB31, RAD52, RAB11FIP5, PPP1R15A, DXO, CFB, PTPRN2, IFI6, MMP14,
CD59, WWP1, FGFR4, DUSP4, APOD, KCTD15, PDGFRA, MAST4, ARFRP1, MUC15, PLXND1, TGFBR3, LSM1, CUL1, SERPINH1, ATP6V1G1, LPGAT1, CCND1, FBXO17, LAD1, PIR, C14orf132, BCAM, NPNT, HOXB6,
GAS2L1, PLAT, NT5DC2, FADD, DOK4, CACYBP, SAT1, PITPNA, RACK1, CLN5, SLC16A2, LMAN2L, SVEP1, SPEG, WNT5A, SPTSSA, ANKRD27, CTDSPL, COPA, ANG, FOXA3, HAPSTR1, MALAT1, EPOR, LAMA5,
DEGS1, SCRN1, IGFBP2, MSX2, INPP4B, HMGCS2, NDP, CLIP4, ANK3, NPEPPS, C19orf53, ECE1, SELENBP1, CNIH4, SHROOM3, RALGPS2, SLPI, PTK7, ACADSB, GSTP1, UNG, DIDO1, ADRA2A, CDH3, CYP2A7,
RANBP6, ZFP36L2, FOXA1, TCN1, KPNA6, KIT, REPS2, ZNF516, NRG1, IGFBP5, KAT6A, PLOD2, B4GALT1, PPIF, TM9SF2, BECN1, SENP3, STEAP2, HK1, KL, PTPRM, CPA3, PPP2CB, ACOX2, GSTA4,
NUMA1, ADAM9, HSPB8, SLC3A2, GABRP, TCEA3, IGBP1, PAM, TCEAL1, MED10, CRABP1, SEMA3C, AKR1C2, ATOX1, LTF, FBLN2, MTSS1, MKNK2, ITPRID2, GRIA2, STOM, SLC25A16, VCL, CYB5A, KDELR2,
ACTG2, NAT1, TSC22D1, IFRD1
